Organism: Homo sapiens
Source: CellMarker 2.0
Tissue: Liver
Condition: Cholangiocarcinoma

Marker genes (2):
- CSPG4 (chondroitin sulfate proteoglycan 4): experiment (PMID 33332768)
- RGS5 (regulator of G protein signaling 5): experiment (PMID 33332768)

Cell type: Pericyte, Liver, Cholangiocarcinoma
Cell Ontology: CL:0000669
Papers: A single cell atlas of the human liver tumor microenvironment. Molecular systems biology 2020 (PMID 33332768)
